Disease: Penetrating Eye Injuries
Species: Homo sapiens
Database: Rat Genome Database disease ontology annotations
Description: Deeply perforating or puncturing type intraocular injuries.
Identifier: DOID:9002560
Synonyms: Penetrating Eye Injury
Parent terms: is a Penetrating Wounds; is a Eye Injuries
Evidence codes: ISO sequence orthology

Genes annotated directly (3):
- FGF2 (fibroblast growth factor 2): ISO PMID:9268592
- NEO1 (neogenin 1): ISO PMID:21887516
- RGMA (repulsive guidance molecule BMP co-receptor a): ISO PMID:21887516
